Gene list: PMC2783774__F4
Species: Homo sapiens
Database: Harmonizome dataset PFOCR Pathway Figure Associations 2024
Description: miRNA process pathway (Pathway Figure Optical Character Recognition, )
Study: PMC2783774
Link: https://pfocr.wikipathways.org/figures/PMC2783774__F4.html
Set type: pathway
Association: protein-pathway associations extracted from figures in published literature
Measurement: association by literature curation

Genes (7):
TARBP2, DGCR8, TNRC6A, SNIP1, SCAP, RAN, DICER1
